Organism: Drosophila melanogaster
Source: Alliance of Genome Resources disease annotations
Evidence codes: IEA electronic annotation

Associated genes (6):
- CCAP-R (Crustacean cardioactive peptide receptor): implicated via orthology, IEA based on NPSR1 (Hsa)
- CG18659 (uncharacterized protein): implicated via orthology, IEA based on DENND1B (Hsa)
- Nos (Nitric oxide synthase): implicated via orthology, IEA based on NOS3 (Hsa), Nos2 (Rno)
- pll (pelle): implicated via orthology, IEA based on IRAK4 (Hsa)
- Tehao (tehao): implicated via orthology, IEA based on TLR4 (Hsa)
- Tl (Toll): implicated via orthology, IEA based on TLR4 (Hsa)

Further genes annotated to more specific terms (194):
5-HT2B, Ac13E, Acer, Acsl, AdoR, alpha-Cat, Ance, Ance-2, Ance-3, Ance-4, Ance-5, arg, Art1, Art3, Art4, Balat, bbg, by, cact, CARPA, CARPB, CarT, Cat, CatB, cd,
CG10211, CG10226, CG10486, CG10602, CG13950, CG14855, CG14856, CG14857, CG14866, CG15356, CG16727, CG17751, CG17752, CG32354, CG34355, CG42269, CG45002, CG5592, CG6126, CG6231, CG7084, CG7342, CG7497, CG7560, CG7768,
CG8654, CG9799, ChAT, ChT, Cht10, Cht11, Cht2, Cht4, Cht5, Cht7, Cht8, Cht9, Cmtr1, cnc, conv, Cortactin, csul, CtsL2, CtsL3, Cyp1, Cyp12a4, Cyp12a5, Cyp12b2, Cyp12c1, Cyp12d1-d,
Cyp12d1-p, Cyp12e1, Cyp18a1, Cyp301a1, Cyp303a1, Cyp304a1, Cyp305a1, Cyp49a1, cysu, Dh44-R1, Dh44-R2, Dhc1, dnc, dod, Dop1R2, Dpp10, Egfr, Elp1, ema, Ercc1, ex, Fdh, Fili, for, grn,
GstO1, GstO2, GstO3, GstS1, GstT1, GstT2, GstT3, GstT4, H2.0, HDAC1, Hdc, Hmgcr, Hml, Ho, Hr3, Hr96, Hsc70-1, Idgf1, Idgf2, Idgf3, Idgf4, Idgf5, Idgf6, Itpr, Jheh1,
Jheh2, Jheh3, kl-3, Klp64D, knk, lectin-21Cb, lectin-24A, lectin-46Cb, loh, ltl, mAChR-A, Mdr49, Mdr50, Mdr65, Meltrin, Muc11A, Muc12Ea, mys, nAChRalpha1, nAChRalpha2, nAChRalpha3, nAChRalpha4, nAChRbeta1, nAChRbeta2, nan,
Octbeta1R, Octbeta2R, Octbeta3R, Orct, Orct2, ORMDL, Parp1, PGAP3, phtm, Pvf1, Pvr, Pxd, Pxt, Rep, Rho1, run, RunxA, RunxB, Sap-r, se, Sema2a, SerT, shg, shn, Sod2,
Spn28Dc, Spn42Da, Spn43Ab, Spn75F, sr, Src42A, Stat92E, Stip1, tfc, TkR86C, TkR99D, tkv, Toll-4, Toll-9, TrpA1, VAChT, wit, Xpc, Zyx

Disease: respiratory allergy
An allergic disease that is located in the respiratory tract.
Identifier: DOID:0060496
Synonyms: airway allergy; airway hyper responsiveness; respiratory hypersensitivities; respiratory hypersensitivity
Parent terms: is a respiratory system disease; is a Immediate Hypersensitivity
Child terms with annotated genes: berylliosis (1); asthma (191); allergic rhinitis (55); extrinsic allergic alveolitis (11); allergic asthma (20)
